Organism: Gallus gallus
Source: miRDB v6.0
Method: targets predicted by MirTarget, scored from 50 to 100; a score above 80 is most likely real

Predicted targets, score 80 to 90 (62):
MCF2, MAL2, ELFN1, CREBRF, SYN3, GLUL, UBE2Q2, MAU2, PRDM11, DPH6, RAB22A, GPR15, TTC7A, DAB2IP, PHF24, LYPD6, HS3ST3B1L, OTOP2, ARPC1B, RSPH14, ELK4, PIAS1, YDJC, ABHD4, QSER1,
SBF1, SH2D4B, ASIC2, TFDP2, SNAPC3, ENTPD1, WDR33, FOXL1, SOUL, TTLL10, HIST1H2B5L, KCNAB2, SEMA3D, AAGAB, GABRA4, CKAP4, ANTXRL, SAMD8, WDR47, SLC46A1, STRN3, OPN3, CCDC9B, SCN9A, SHROOM2,
CD274, R3HDM1, KERA, PARP8, TIFA, SYK, ABL2, PTPN12, RASAL1, RB1, CXCL21, RAD9B

Predicted targets, score 90 to 100 (16):
PCMT1L, FUT9, NTRK3, SLC6A6, GALNT15, ADHFE1, KIF27, GCG, C1R, PAG1, NOL8, ZNF608, NAA15, SERINC5, RASL12, GPR39

Transcript models since retired from RefSeq, score 80 or more (54):
XM_015289870, XM_015277444, XM_015272569, XM_015275302, XM_015277248, XM_015279016, XM_015273973, XM_015274391, XM_004939933, XM_416996, XM_015278140, XM_015274836, XM_015289871, XM_015276256, XM_015281665, XM_015293097, XM_015293090, XM_015282482, XM_015299973, XM_015299971, XM_015289907, XM_015289911, XM_015282481, XM_015297435, XM_004937316,
XM_015277663, XM_004949695, XM_015279018, XM_015287193, XM_015287191, XM_015295253, XM_015289832, XM_015283444, XM_015297491, XM_015287192, XM_015287631, XM_422137, XM_004947404, XM_417574, XM_015299972, XM_015282854, XM_015297488, XM_004939934, XM_015289637, XM_015288047, XM_015275791, XM_422021, XM_015294172, XM_015293332, XM_015276339,
XM_015284711, XM_015276715, XM_015273565, XM_015289830

microRNA: gga-miR-6616-5p
